Fibromatosis, Aggressive
Homo sapiens, DisGeNET, all sources

UMLS: C0079218
Class: Neoplastic Process

Score 0.3 or more (3):
APC, CTNNB1, TNF

Score 0.1 to 0.3 (2):
BMPR1A, GREM1

Score below 0.1, mostly text-mined (79):
- FAP (fibroblast activation protein alpha)
- KIT (KIT proto-oncogene, receptor tyrosine kinase)
- MT-CO2 (mitochondrially encoded cytochrome c oxidase II)
- PTGS2 (prostaglandin-endoperoxide synthase 2)
- TGFB1 (transforming growth factor beta 1)
- TP53 (tumor protein p53)
- AR (androgen receptor)
- CCND1 (cyclin D1)
- MCM5 (minichromosome maintenance complex component 5)
- SERPINE1 (serpin family E member 1)
- TCF3 (transcription factor 3)
- CCN4 (cellular communication network factor 4)
- SAMD9 (sterile alpha motif domain containing 9)
- MTCO2P12 (MT-CO2 pseudogene 12)
- AKT1 (AKT serine/threonine kinase 1)
- BIRC3 (baculoviral IAP repeat containing 3)
- ARR3 (arrestin 3)
- BCL2 (BCL2 apoptosis regulator)
- BCL6 (BCL6 transcription repressor)
- BRAF (B-Raf proto-oncogene, serine/threonine kinase)
- CASR (calcium sensing receptor)
- CSF1 (colony stimulating factor 1)
- CCN2 (cellular communication network factor 2)
- CTNNA1 (catenin alpha 1)
- CXADR (CXADR cell adhesion molecule)
- ELN (elastin)
- EPHA4 (EPH receptor A4)
- EPHB3 (EPH receptor B3)
- ESR1 (estrogen receptor 1)
- ESR2 (estrogen receptor 2)
- EYA2 (EYA transcriptional coactivator and phosphatase 2)
- GNAZ (G protein subunit alpha z)
- KDR (kinase insert domain receptor)
- LYN (LYN proto-oncogene, Src family tyrosine kinase)
- MCM2 (minichromosome maintenance complex component 2)
- MDK (midkine)
- MITF (melanocyte inducing transcription factor)
- MMP7 (matrix metallopeptidase 7)
- ROR2 (ROR family WNT receptor 2)
- OAS1 (2'-5'-oligoadenylate synthetase 1)
- PCNA (proliferating cell nuclear antigen)
- PDGFA (platelet derived growth factor subunit A)
- PDGFB (platelet derived growth factor subunit B)
- PDGFRB (platelet derived growth factor receptor beta)
- PECAM1 (platelet and endothelial cell adhesion molecule 1)
- PITX2 (paired like homeodomain 2)
- PRKAR1A (protein kinase cAMP-dependent type I regulatory subunit alpha)
- PTPRF (protein tyrosine phosphatase receptor type F)
- RET (ret proto-oncogene)
- S100A4 (S100 calcium binding protein A4)
- SOAT1 (sterol O-acyltransferase 1)
- SPG7 (SPG7 matrix AAA peptidase subunit, paraplegin)
- STAT6 (signal transducer and activator of transcription 6)
- SYK (spleen associated tyrosine kinase)
- TCF20 (transcription factor 20)
- TFE3 (transcription factor binding to IGHM enhancer 3)
- TG (thyroglobulin)
- TWIST1 (twist family bHLH transcription factor 1)
- VEGFA (vascular endothelial growth factor A)
- WT1 (WT1 transcription factor)
- ZIC1 (Zic family zinc finger 1)
- REEP5 (receptor accessory protein 5)
- AXIN2 (axin 2)
- MSC (musculin)
- NR1I3 (nuclear receptor subfamily 1 group I member 3)
- TRIM13 (tripartite motif containing 13)
- POSTN (periostin)
- BAMBI (BMP and activin membrane bound inhibitor)
- CTNNA3 (catenin alpha 3)
- CD274 (CD274 molecule)
- LEF1 (lymphoid enhancer binding factor 1)
- ANO1 (anoctamin 1)
- INTS13 (integrator complex subunit 13)
- CTNNBIP1 (catenin beta interacting protein 1)
- COL18A1 (collagen type XVIII alpha 1 chain)
- TCF7L1 (transcription factor 7 like 1)
- ZIC4 (Zic family zinc finger 4)
- MIR21 (microRNA 21)
- CXADRP1 (CXADR pseudogene 1)
